Organism: Homo sapiens
Source: miEAA, miRTarBase mature

microRNAs (52):
hsa-miR-106a-5p, hsa-miR-106b-5p, hsa-miR-122-5p, hsa-miR-1267, hsa-miR-1292-3p, hsa-miR-143-5p, hsa-miR-17-5p, hsa-miR-193b-5p, hsa-miR-20a-5p, hsa-miR-20b-5p, hsa-miR-2276-5p, hsa-miR-2681-3p, hsa-miR-302a-3p, hsa-miR-302b-3p, hsa-miR-302c-3p, hsa-miR-302d-3p, hsa-miR-302e, hsa-miR-3135b, hsa-miR-3170, hsa-miR-3652, hsa-miR-367-5p, hsa-miR-372-3p, hsa-miR-373-3p, hsa-miR-4423-5p, hsa-miR-4430,
hsa-miR-4438, hsa-miR-4469, hsa-miR-4731-5p, hsa-miR-504-3p, hsa-miR-512-3p, hsa-miR-519d-3p, hsa-miR-520a-3p, hsa-miR-520b-3p, hsa-miR-520c-3p, hsa-miR-520d-3p, hsa-miR-520e-3p, hsa-miR-520g-3p, hsa-miR-520h, hsa-miR-526b-3p, hsa-miR-5589-5p, hsa-miR-5698, hsa-miR-627-3p, hsa-miR-642a-5p, hsa-miR-6499-3p, hsa-miR-6501-5p, hsa-miR-6807-5p, hsa-miR-6855-5p, hsa-miR-6892-3p, hsa-miR-7151-3p, hsa-miR-7155-5p,
hsa-miR-744-3p, hsa-miR-93-5p

microRNA set: KCNA7
